GO term: acetylcholine:proton antiporter activity
Species: Drosophila melanogaster
Database: Gene Ontology annotations
Description: Enables the transfer of a solute or solutes from one side of a membrane to the other according to the reaction: H+(out) + acetylcholine(in) = H+(in) + acetylcholine(out).
Identifier: GO:0005278
Synonyms: acetylcholine:hydrogen antiporter activity
Parent terms: is a acetylcholine transmembrane transporter activity; is a proton transmembrane transporter activity; is a antiporter activity
Aspect: molecular function
Evidence codes: IBA biological aspect of ancestor

Genes annotated directly (1):
- VAChT (Vesicular acetylcholine transporter): enables, IBA
